Organism: Homo sapiens
Source: Enrichr library Transcription Factor PPIs
Set type: proteins that physically interact with the named protein or belong to its complex

Genes (14):
BARD1, BRCA1, CDKN2A, CLP1, CUL3, DHX58, EPHX1, GGH, MDC1, MDM2, NSD2, RAD21, UBC, VCP

Gene set: CDKN2AIP
